Transcription factor: dve-1 (Homeobox protein dve-1)
Species: Caenorhabditis elegans
Database: TransmiR v3, ChIP-seq

Level 1: binding at a predicted promoter (99):
cel-mir-4929, cel-mir-1829c, cel-mir-239b, cel-mir-2217b-2, cel-mir-8211, cel-mir-790, cel-mir-254, cel-mir-253, cel-mir-795, cel-mir-53, cel-mir-58a, cel-mir-4922-2, cel-mir-70, cel-mir-2210, cel-mir-61, cel-mir-51, cel-mir-2217b-3, cel-mir-75, cel-mir-4920, cel-mir-238, cel-mir-240, cel-mir-5595, cel-mir-4932, cel-mir-246, cel-mir-4805,
cel-mir-37, cel-mir-4806, cel-mir-269, cel-mir-248, cel-mir-63, cel-mir-4813, cel-mir-5592-1, cel-mir-50, cel-mir-1, cel-mir-73, cel-mir-8202, cel-mir-1020, cel-mir-79, cel-mir-392, cel-mir-1829b, cel-mir-90, cel-mir-2216, cel-mir-2221, cel-mir-52, cel-mir-250, cel-mir-784, cel-mir-40, cel-mir-270, cel-mir-41, cel-mir-2217b-1,
cel-mir-8208, cel-mir-38, cel-mir-4814, cel-mir-4812, cel-mir-57, cel-mir-252, cel-mir-83, cel-mir-86, cel-mir-8187, cel-mir-2207, cel-mir-5549, cel-mir-8207, cel-mir-77, cel-mir-236, cel-mir-1830, cel-mir-794, cel-mir-35, cel-mir-47, cel-mir-84, cel-mir-1824, cel-mir-67, cel-mir-72, cel-mir-4938, cel-mir-62, cel-mir-82,
cel-mir-48, cel-mir-46, cel-mir-8204, cel-mir-5592-2, cel-mir-354, cel-mir-239a, cel-mir-230, cel-mir-5550, cel-mir-786, cel-mir-787, cel-lin-4, cel-mir-249, cel-mir-243, cel-mir-39, cel-mir-8192, cel-mir-34, cel-mir-80, cel-mir-36, cel-mir-8186-1, cel-mir-8194, cel-mir-74, cel-mir-799, cel-mir-8190, cel-mir-356a

Level 2: binding at a promoter supported by high-throughput data (17):
- cel-let-7
- cel-mir-2215
- cel-mir-228
- cel-mir-229
- cel-mir-235
- cel-mir-49
- cel-mir-4934
- cel-mir-54
- cel-mir-55
- cel-mir-5551
- cel-mir-56
- cel-mir-60
- cel-mir-64
- cel-mir-65
- cel-mir-66
- cel-mir-800
- cel-mir-8186-2
